familial focal epilepsy with variable foci 3
Saccharomyces cerevisiae S288C, Alliance of Genome Resources disease annotations

A familial focal epilepsy with variable foci that has material basis in heterozygous mutation in the NPRL3 gene on chromosome 16p13.

Identifier: DOID:0081423
Synonyms: FFEVF3; NPRL3-related condition
Parent terms: is a familial focal epilepsy with variable foci
Evidence codes: IEA electronic annotation

Associated genes (1):
- NPR3 (Npr3p): implicated via orthology, IEA based on NPRL3 (Hsa), Nprl3 (Dme)
